Organism: Homo sapiens
Source: miEAA, miRTarBase mature

microRNAs (4):
hsa-miR-124-3p, hsa-miR-193a-3p, hsa-miR-193b-3p, hsa-miR-26b-5p

microRNA set: ARMC1
